NEK1 (NIMA related kinase 1)
Homo sapiens, KEA3, prePPI library

Content: binding partners predicted by PrePPI

Interacting proteins (385):
ABI1, ABL1, ABL2, ACVR1, AGGF1, AKT2, AKT3, ANAPC4, ANKAR, ANKIB1, ANKRD17, ANKRD36, ANKRD36B, ANKRD50, APC, APP, ARHGEF2, ARRB2, ASZ1, ATM, ATR, ATRX, AURKA, AURKB, BARD1,
BCAR1, BMPR1A, BMPR1B, BMPR2, BMX, BRAF, BRCA1, BTRC, BUB1, BUB1B, BUB3, CABLES2, CAMK1, CAMK2A, CAMK2D, CCNA1, CCNA2, CCNB1, CCNC, CCND1, CCND2, CCND3, CCNE1, CCNF, CCNG1,
CCNG2, CCNK, CCNT1, CCNT2, CCNY, CCP110, CD28, CD2AP, CDC14A, CDC16, CDC23, CDC27, CDC42BPA, CDC7, CDK1, CDK11A, CDK11B, CDK13, CDK14, CDK19, CDK2, CDK3, CDK4, CDK5, CDK5R1,
CDK6, CDK7, CDK8, CDKL1, CDKL2, CDKL3, CEP104, CEP120, CEP162, CEP290, CETN2, CHEK1, CHEK2, CHUK, CILK1, CIP2A, CIT, CKAP5, CLASP2, CLK4, CNTRL, CPAP, CREB1, CSN2, CSNK1A1,
CSNK1E, CSNK2A1, CSNK2A2, CSNK2A3, CTNNAL1, CTR9, CUL3, CUL4A, DAPK1, DAPK2, DCTN1, DLG1, DNAJC2, DYNC1H1, DYNLT3, EFCAB7, EGFR, EIF2AK2, ELAVL1, ELP1, EML4, EP300, EPHA7, EPHB2, ERBB3,
ESYT2, EXOC1, EXOSC4, FER, FEZ1, FEZ2, FGFR1, FGR, FN1, FYN, GABPB2, GAPDH, GNB1, GRB2, GRK2, GRK5, GSK3A, GSK3B, H2AX, HACE1, HDAC1, HDAC2, HECTD1, HNRNPA2B1, HSP90AA1,
HSP90AB1, HSPA4, HSPA5, HSPA8, IBTK, IGF1R, IKBKB, ILF3, ILK, INSR, INTS2, INVS, ITGA4, ITK, JAK1, JAK2, KALRN, KDM4B, KIF18A, KIF23, KIF2A, KIF3A, KIT, KRAS, KRCC1,
KSR1, LARP4, LATS1, LATS2, LIG4, LIMK1, LIMK2, LRRK1, LRRK2, LYN, MACF1, MAD2L1, MAP1LC3A, MAP2K1, MAP2K2, MAP2K3, MAP2K5, MAP2K6, MAP2K7, MAP3K1, MAP3K2, MAP3K20, MAP3K3, MAP3K4, MAP3K5,
MAP3K7, MAP3K8, MAP4K5, MAPK1, MAPK11, MAPK12, MAPK14, MAPK3, MAPK6, MAPK7, MAPK8, MAPK9, MAPKAPK5, MAPRE1, MAPRE2, MAPRE3, MARK1, MARK2, MARK3, MDM2, MERTK, MIS18BP1, MPHOSPH8, MPHOSPH9, MRE11,
MTOR, MYCBP2, MYLK, NBN, NCK1, NCOR1, NDC80, NEDD1, NEK1, NEK10, NEK11, NEK2, NEK3, NEK4, NEK5, NEK6, NEK7, NEK8, NEK9, NIPBL, NLK, NOTCH1, NSL1, NTRK1, NUMA1,
NUP43, OFD1, OXSR1, PAFAH1B1, PAK1, PAK2, PAK6, PARD3, PDCD6IP, PDPK1, PDS5A, PDS5B, PHIP, PHKG2, PIK3R1, PIK3R4, PKIA, PKM, PKN2, PLK1, PPP1CA, PPP1CB, PPP1CC, PPP1R12A, PPP1R2,
PPP2CA, PPP2R5A, PPP2R5C, PPP2R5D, PRKAA1, PRKACA, PRKACB, PRKACG, PRKAR2A, PRKCA, PRKCB, PRKCD, PRKCE, PRKCG, PRKCI, PRKCQ, PRKCZ, PRKD1, PRKD3, PRKG1, PRKX, PRP4K, PTK2, PTPDC1, PTPN11,
PTPN12, RAD21, RAD50, RAF1, RASA1, RB1, RBBP4, RIF1, RIPK1, ROCK1, ROCK2, RPS6KA1, RPS6KA3, RPS6KA5, RPS6KA6, RPS6KB1, RPS6KB2, RPS6KC1, RSF1, RYK, SEPTIN7, SFN, SGK3, SIN3A, SKAP1,
SLK, SMC1B, SMC3, SMURF1, SNRK, SPECC1L, SPTBN1, SRC, SRPK2, SRSF1, STAG1, STAT1, STAT3, STK11, STK24, STK25, STK26, STK3, STK33, STK4, SUMO2, SUV39H2, SYK, TAOK1, TBCK,
TEKT4, TERF1, TERF2, TGFBR1, TLK1, TLK2, TNIK, TNKS, TOP1, TP53BP1, TPR, TRAF6, TRIB3, TRIM28, TSC2, TTBK2, TTK, UBE2D1, UBR2, ULK1, ULK2, USP9X, VAV3, VPS26B, WDR83,
WEE1, XPO1, YES1, YWHAB, YWHAE, YWHAG, YWHAH, YWHAQ, YWHAZ, ZNF350
